Organism: Macaca mulatta
Source: Gene Ontology annotations
Aspect: molecular function
Evidence codes: IEA electronic annotation

Genes annotated directly (1):
- SLC5A6 (solute carrier family 5 member 6): enables, IEA

GO term: pantothenate:sodium symporter activity
Enables the transfer of a solute or solutes from one side of a membrane to the other according to the reaction: pantothenate(out) + Na+(out) = pantothenate(in) + Na+(in).
Identifier: GO:0015498
Parent terms: is a modified amino acid transmembrane transporter activity; is a monocarboxylate:sodium symporter activity
